Set: CEF1
Species: Saccharomyces cerevisiae
Database: YeastEnrichr library PPI Hubs BioGRID 2018
Set type: interaction partners of the named gene

Genes (66):
YJU2, CWC25, PRP2, GFA1, SNR7-L, CEF1, PRP21, PRP11, AIM4, ISY1, PRP46, SYF2, BUD31, NTC20, SPP382, DHH1, URN1, SMD3, SNU114, LSR1, SMX3, SYF1, CEP63, LEA1, SME1,
SMD1, BRR2, ATG17, PRP19, CWC24, CWC23, PRP43, CCR4, SLU7, PAB1, CWC21, HSH155, CWC15, RSE1, SMD2, CUS1, MAGEA11, PRP8, CBC2, SNT309, CLF1, PRP22, SPC25, PRP45, SNU66,
SMB1, SNR6, SMX2, MSL1, BUD13, RPS17A, NTR2, ECM2, CDC40, CWC2, IST3, CWC22, MTUS2, CWC27, PRP9, PRP16
